Organism: Mus musculus
Source: TFLink, small- and large-scale evidence

Targets (1223):
1700001J03Rik, 1700028K03Rik, 2310033P09Rik, 4930518I15Rik, 4933427D14Rik, 9530068E07Rik, A730061H03Rik, Aagab, Aamdc, Aar2, Aasdh, Abca5, Abcb10, Abce1, Abcf2, Abitram, Abl2, Abt1, Acaa1b, Acad12, Acad9, Acat2, Aco2, Acot1, Acox3,
Actl6a, Adam21, Adar, Adgrl2, Adpgk, Aen, Afg2a, Afg3l1, Ahcyl1, Ahcyl2, Aimp1, Airim, Ak4, Ak6, Ak8, Akap1, Akap7, Alkbh3, Anapc10, Anapc15, Anapc2, Ank1, Ankib1, Ankle2, Ankra2,
Ankrd17, Ankrd22, Ankrd24, Ankrd65, Anks3, Ap1ar, Ap1g1, Ap2b1, Ap2m1, Ap4b1, Ap5s1, Apbb3, Apc, Apmap, Aptx, Arb2a, Arf2, Arf6, Arfgap3, Arfrp1, Arhgap11a, Arhgap42, Arhgef2, Arhgef7, Arih1,
Arnt, Asb3, Asb8, Ass1, Atad3a, Atg16l1, Atg5, Atg7, Atg9b, Atn1, Atp1b3, Atp5pb, Atp6v0a2, Atp9b, Atpaf2, Atrip, Atxn1l, Aurka, Bap1, Bbc3, Bcap29, Bccip, Bcl2l2, Bcl3, Bdp1,
Bet1, Blm, Blmh, Bloc1s4, Bloc1s5, Bmpr1a, Bmpr2, Bod1, Bptf, Braf, Brca1, Brca2, Brd10, Brk1, Brms1, Btbd8, Btbd9, Btg3, Bud23, Bysl, C1d, Caap1, Cab39l, Cactin, Cad,
Caml, Capza2, Capzb, Carnmt1, Casp6, Cbll1, Cbr4, Cbx5, Ccdc106, Ccdc124, Ccdc127, Ccdc17, Ccdc28a, Ccdc59, Ccdc86, Ccdc92, Ccl25, Ccl9, Ccnf, Ccng1, Ccnh, Ccnk, Ccnt2, Ccnyl1, Cct4,
Cct6b, Cdadc1, Cdc23, Cdc27, Cdc42se2, Cdca5, Cdca8, Cdipt, Cdiptos, Cdk20, Cdk5r2, Cdkn1a, Cdo1, Celf2, Cenpe, Cenpk, Cenpl, Cenpw, Cep104, Cep164, Cep19, Cep72, Cep78, Cep89, Cers2,
Cert1, Cetn4, Chadl, Chmp4b, Chmp4c, Chpt1, Churc1, Ciapin1, Cipc, Ckap2, Ckmt1, Clasrp, Clba1, Clcn3, Clpb, Clptm1l, Cmss1, Cmtr1, Cnnm2, Cnot1, Cnot4, Cnot7, Cnpy3, Coa4, Coa5,
Cog5, Col16a1, Col26a1, Commd3, Commd7, Comtd1, Copa, Cope, Cops3, Cops8, Coq2, Coq7, Coq9, Cox18, Cox7a2l, Cpeb2, Cpeb3, Cplane1, Cpped1, Cpsf1, Crebrf, Crk, Cry1, Cspp1, Cstf1,
Ctc1, Ctcf, Ctdnep1, Ctnnbl1, Ctu2, Cul4a, Cul5, Cwc25, Cwf19l1, Cyb561a3, Cyb5a, Cyb5d2, Cyb5r1, Cyp4f16, Czib, D2hgdh, Dars2, Dbr1, Dcaf1, Dcaf11, Dcaf13, Dclre1b, Dcp1b, Dctn5, Ddias,
Ddx10, Ddx19a, Ddx19b, Ddx27, Ddx49, Ddx51, Ddx52, Dennd1a, Dennd4b, Dffb, Dglucy, Dhdds, Dhrs1, Dhrs13, Dhx30, Dhx32, Dhx33, Dhx35, Dhx36, Dhx38, Dhx40, Dhx8, Dimt1, Dlg5, Dnaaf19,
Dnajb11, Dnajb12, Dnajc17, Dnajc25, Dnajc30, Dnase1, Dnm3, Dnttip1, Dnttip2, Dpcd, Dph3, Dpy30, Dpysl4, Drap1, Drd1, Drosha, Dtx3l, Dus1l, Dus2, Dus4l, Dusp1, Dux, Duxf3, Dxo, Dync1i2,
Dync2i1, Dyrk3, Dzank1, E030030I06Rik, E2f7, E4f1, Edf1, Eef1a1, Eef1akmt3, Eef2, Efcab14, Eftud2, Egf, Ei24, Eif2b1, Eif4a1, Elavl1, Elovl5, Elp1, Elp5, Emc3, Emc4, Emc6, Emc7, Emg1,
Enah, Endov, Eng, Epcam, Epn1, Eprs1, Erg28, Erlin2, Erp44, Esco1, Esf1, Esrp2, Ess2, Esyt2, Etv3, Exoc4, Exosc7, Exosc9, F2rl2, Faap24, Faf1, Fahd2a, Fam135a, Fam162a, Fam167a,
Fancd2, Fastkd2, Fau, Fbxl18, Fbxl20, Fbxl21, Fbxo34, Fbxo36, Fbxo45, Fbxw2, Fbxw7, Fbxw9, Fcgbpl1, Fdxacb1, Fdxr, Fgd4, Fhl4, Fhod3, Fibcd1, Ficd, Fntb, Foxred1, Frs3, Ftsj1, Gabbr1,
Gan, Ganc, Gar1, Garem2, Gatad2a, Gatc, Gfm2, Gid4, Gigyf2, Gin1, Ginm1, Git1, Gk5, Glb1l, Gle1, Glod4, Glt8d1, Gltd3, Gm10715, Gm10717, Gm10718, Gm10719, Gm10720, Gm10722, Gm10762,
Gm10801, Gm11168, Gm11983, Gm17535, Gm19345, Gm20503, Gm20517, Gm20521, Gm21411, Gm21738, Gm26920, Gm26965, Gm29609, Gm42878, Gm9958, Gmeb2, Gmppb, Gmpr2, Gnai1, Gne, Gnl1, Gnpnat1, Golga4, Gosr2, Gpalpp1,
Gpam, Gphr, Gpn3, Gpr137c, Gps2, Grip1, Gstcd, Gtf2e1, Gtf2h1, Gtf2h3, Gtf2h5, Gtf3c2, Gtpbp10, Gtpbp6, Guf1, Guk1, H2ac11, H2ac13, H2ac22, H2ac23, H2ac4, H2ac6, H2ac7, H2ac8, H3-3a,
H3c2, H4c1, Hacd2, Hace1, Hat1, Haus2, Haus5, Haus6, Hbp1, Hc, Hdlbp, Hemk1, Hexd, Hint3, Hist1h2ap, Hmcn2, Hmmr, Hnrnpu, Hormad2, Hoxa7, Hp1bp3, Hps1, Hps4, Hps5, Htatsf1,
Ice2, Idh3b, Ift172, Ift46, Ift52, Ift88, Ighv1-67, Igsf9, Inhca, Ino80d, Inpp5d, Ints12, Invs, Ipo11, Iqch, Irgq, Iscu, Isg20l2, Isoc2b, Isy1, Itpr3, Itpripl2, Iws1, Izumo2, Jtb,
Kat2a, Kat5, Kbtbd7, Kcnd3, Kcnh1, Kctd18, Kctd20, Kctd5, Kdm5a, Kif15, Kif2c, Kif7, Klhdc4, Klhdc9, Klhl7, Klhl8, Kmo, Kmt2b, Kptn, Krit1, Krr1, Kxd1, Larp4, Larp7, Lcmt2,
Ldah, Letm1, Lgr4, Lias, Lime1, Lmbr1, Lmf2, Lonp1, Lrr1, Lrrc14, Lrrc28, Lrrc40, Lrrc57, Lrrc59, Lsm2, Lsr, Ltv1, Magoh, Magohb, Mak, Malsu1, Man1b1, Map1lc3a, Map3k10, Map3k13,
Map3k7, Mapda, Mapk1ip1, Mapkapk5, Marchf6, Marf1, Mbip, Mbtps2, Mcm8, Mdh1b, Mdm2, Mdm4, Mdn1, Mecr, Med20, Med27, Med28, Med6, Med9, Megf10, Mei4, Mettl1, Mettl14, Mettl25, Mettl25b,
Mettl4, Mfn2, Mgat1, Mia3, Mix23, Mllt10, Mmp17, Mmut, Morc2a, Morf4l1, Mosmo, Mrm2, Mrm3, Mrpl12, Mrpl13, Mrpl15, Mrpl2, Mrpl20, Mrpl4, Mrpl41, Mrpl49, Mrpl55, Mrps17, Mrps5, Mrrf,
Msh2, Mt-Cyb, Mtbp, Mtco2, Mthfd1, Mthfsd, Mtif2, Mtln, Mtnd1, Mtnd5, Mttp, Mul1, Myh9, Myl4, Myl6, Mzt2, Naa25, Naa40, Naf1, Napepld, Nat10, Nav2, Nbea, Nbr1, Ncaph2,
Ncbp2, Ncbp2as2, Ncln, Ndel1, Ndor1, Ndufa10, Ndufaf1, Ndufaf5, Ndufb5, Ndufb6, Ndufc2, Ndufs7, Ndufv1, Nedd8, Nek1, Nelfa, Nelfe, Nfatc2, Nfx1, Ngly1, Nhlrc3, Nipa2, Nipal3, Nipsnap2, Nit1,
Nlgn2, Noc4l, Nol10, Nolc1, Nop58, Nop9, Noxo1, Nphp1, Npnt, Nr4a2, Nras, Nrbp1, Nrsn1, Nsa2, Nsmce3, Nsrp1, Nsun2, Ntan1, Nubp1, Nubpl, Nudcd2, Nudt1, Nudt19, Nudt6, Nufip1,
Nup133, Nup153, Nup155, Nup214, Nup42, Nup58, Nup85, Oasl1, Odf2l, Odr4, Ogfod2, Ogfod3, Or2bd2, Orc5, Ormdl3, Osbpl8, Otud6b, Oxnad1, Pabir1, Pacrgl, Pafah1b3, Paip1, Pak1ip1, Palb2, Pals2,
Papola, Parp2, Pcbp1, Pcbp3, Pccb, Pcid2, Pcmtd1, Pcsk7, Pdcd7, Pdcl, Pde4d, Pde7a, Pdia5, Pdk2, Pdlim4, Pds5a, Pdzd9, Pelp1, Pet100, Pex1, Pex12, Pfas, Pfdn2, Pgap2, Pggt1b,
Pgm2l1, Phb2, Phf20l1, Phf5a, Phf7, Phlda3, Phtf1, Pi4k2a, Pi4kb, Piga, Pigg, Pigk, Pigo, Pigx, Pik3c3, Pinx1, Pip4p2, Plaa, Plb1, Plekha2, Pnn, Pnpla7, Pnpla8, Pnrc2, Pogk,
Polb, Poll, Polr1f, Polr1h, Polr1has, Polr2k, Polr2m, Polr3f, Pom121, Pop1, Pop4, Pot1a, Pphln1, Ppig, Ppil4, Ppp1cb, Ppp1r12b, Ppp1r12c, Ppp1r14b, Ppp2r2d, Ppp2r5a, Ppp4c, Ppp4r1, Ppp4r3a, Ppp4r3b,
Ppwd1, Prdm9, Prep, Prim1, Prkca, Prkrip1, Prodh, Proser1, Prpf31, Prpf6, Prr11, Prr3, Prrc2a, Prss36, Prss38, Prss42, Prss44, Pskh1, Psmb2, Psmd11, Psmd5, Psme3, Psrc1, Ptpn11, Ptpn14,
Ptpre, Purb, Pwp1, Pxylp1, Rab12, Rab4b, Rab8b, Rabl3, Rad17, Rad50, Rad51ap2, Ramacl, Ranbp1, Ranbp2, Ranbp6, Rap2a, Rapgef2, Rarg, Rbak, Rbm15, Rbm17, Rbm18, Rbm22, Rbm42, Rbm48,
Rbm8a, Rbpms, Rcbtb1, Rcc1, Rccd1, Rce1, Recql4, Recql5, Rev1, Rfc1, Rfc4, Rft1, Rgs3, Rhot1, Rida, Ripor2, Rlf, Rmdn3, Rnaseh1, Rnf113a2, Rnf139, Rnf141, Rnf166, Rnf19b, Rnf214,
Rnf215, Rnf4, Rnf44, Rnmt, Rnpepl1, Rnps1, Rock2, Romo1, Rpl18, Rpl22, Rpl23, Rpl24, Rpl26, Rpl37a, Rpl9, Rpp14, Rpp38, Rprd1b, Rprm, Rps12, Rps19, Rps27l, Rps29, Rps3, Rps6kb2,
Rpusd2, Rrm1, Rrm2b, Rrp1, Rrp1b, Rtf2, Rtn4, Safb, Safb2, Samd9l, Sap30bp, Saraf, Sart3, Sass6, Satb2, Sbds, Scaf11, Scfd2, Scnn1g, Sde2, Sdha, Sdhaf3, Sdk2, Sec11c, Sec22b,
Sec31b, Sec62, Secisbp2, Secisbp2l, Senp2, Senp3, Senp5, Senp7, Septin2, Serac1, Setd3, Sf3b1, Sfi1, Sfmbt2, Sft2d1, Sgcd, Sgf29, Sh3d19, Shc1, Sik1, Sike1, Ska2, Skap2, Skic2, Skic8,
Slc1a1, Slc1a4, Slc20a1, Slc22a14, Slc25a16, Slc25a53, Slc27a2, Slc35b1, Slc35e1, Slc35f5, Slc36a1, Slc38a6, Slc39a14, Slc47a2, Slc60a2b, Slc68a2, Slc6a21, Slc71a2, Smap1, Smarcad1, Smarcc1, Smg7, Smg8, Smim17, Smim30,
Smndc1, Smpd4, Smu1, Snapc1, Snapc4, Snapc5, Snf8, Snrpa, Snrpc, Snrpg, Snx18, Snx8, Socs4, Sox30, Sp1, Spaca9, Spag9, Spata31e2, Spata7, Spcs1, Spdye4b, Sphk2, Sphkap, Spin1, Sppl2a,
Spryd3, Sptbn4, Sptlc1, Spty2d1, Sra1, Srcap, Srd5a1, Srd5a3, Srgap2, Srpra, Srprb, Srrd, Srrm2, Srsf10, Srsf11, Srsf6, Srsf7, Ss18l2, Ssbp1, Ssna1, Ssu72, St13, St18, St3gal2, St8sia5,
Stk16, Stk3, Stk33, Stk36, Stradb, Strn3, Stx18, Stxbp4, Sugt1, Supv3l1, Surf6, Syde2, Syna, Syne3, Syngr4, Synrg, Syt2, Taco1, Taf11, Taf9, Taok1, Tapt1, Tardbp, Tbc1d14, Tbccd1,
Tbck, Tbl3, Tbp, Tbrg4, Tdrkh, Tent5b, Terb1, Terf1, Terf2, Tfcp2l1, Tfip11, Tfpi, Tfpt, Tgfbrap1, Thoc1, Thoc3, Thsd7a, Thumpd1, Tial1, Timm44, Tmbim4, Tmco1, Tmem106a, Tmem131l, Tmem138,
Tmem143, Tmem147, Tmem183a, Tmem203, Tmem237, Tmem242, Tmem270, Tmem39a, Tmem43, Tmem87b, Tomm6, Topbp1, Tpd52l2, Tppp, Tpr, Tra2a, Traf4, Trak2, Trap1, Trappc10, Trappc2b, Triap1, Trim37, Trip12, Trir,
Trmt10a, Trmt13, Trmt2a, Trmt44, Trmt5, Trmt6, Trmt61a, Trnt1, Trp53inp1, Trub1, Tsg101, Tsn, Tsnax, Ttc14, Ttc39d, Ttc4, Ttc9c, Tti1, Ttll5, Tubb2b, Tubgcp3, Tubgcp6, Twf1, Txndc15, Txndc16,
Txndc17, Txnl1, Txnl4b, Tysnd1, Tyw1, Tyw2, U2af1, Ubac1, Ubap2, Ube2h, Ube2i, Ube2j1, Ube2v2, Ube4a, Ublcp1, Ubn2, Ubqln1, Ubr4, Ulk2, Unc45b, Unc50, Uqcc4, Uqcrfs1, Uros, Use1,
Usp14, Usp20, Usp8, Utp15, Uvssa, Uxt, Vamp2, Vamp3, Vamp4, Vcpkmt, Vil1, Vps11, Vps13b, Vps18, Vps37a, Vps54, Vps72, Wapl, Wdhd1, Wdr31, Wdr35, Wdr4, Wdr45b, Wdr53, Wdr59,
Wdr70, Wdr74, Wdr77, Wdr90, Wfdc3, Whr1, Wiz, Xab2, Xaf1, Xpnpep3, Xpo4, Xpo6, Xrcc1, Yeats4, Yipf6, Yy2, Zbtb17, Zbtb37, Zbtb45, Zbtb6, Zc3h13, Zc3h18, Zc3h3, Zcchc3, Zcchc8,
Zcrb1, Zdhhc18, Zdhhc3, Zdhhc4, Zeb1, Zfand2a, Zfand5, Zfp248, Zfp365, Zfp367, Zfp369, Zfp386, Zfp451, Zfp457, Zfp493, Zfp523, Zfp566, Zfp57, Zfp580, Zfp593, Zfp61, Zfp622, Zfp638, Zfp64, Zfp65,
Zfp653, Zfp661, Zfp664, Zfp729a, Zfp738, Zfp74, Zfp750, Zfp759, Zfp850, Zfp87, Zfp982, Zfp998, Zfpl1, Zfyve19, Zfyve27, Zgpat, Zgrf1, Zkscan16, Zng1, Znrd2, Zranb1, Zswim2, Zzef1

Transcription factor: Sap18 (Sin3A-associated polypeptide 18)
